Gene list: RAB13
Species: Homo sapiens
Database: Harmonizome dataset Pathway Commons Protein-Protein Interactions
Description: RAB13, member RAS oncogene family. This gene is a member of the Rab family of small G proteins and plays a role in regulating membrane trafficking between trans-Golgi network (TGN) and recycling endosomes (RE). The encoded protein is involved in the assembly of tight junctions, which are components of the apical junctional complex (AJC) of epithelial cells. The AJC plays a role in forming a barrier between luminal contents and the underlying tissue. Additional functions associated with the protein include endocytic recycling of occludin, regulation of epithelial cell scattering, neuronal regeneration and regulation of neurite outgrowth. Alternately spliced transcript variants have been observed for this gene. A pseudogene associated with this gene is located on chromosome 12. [provided by RefSeq, Jan 2013] (NCBI Entrez Gene Database, 5872)
Link: http://www.ncbi.nlm.nih.gov/gene/5872
Set type: interacting protein
Association: protein-protein associations from low-throughput or high-throughput protein-protein interaction data
Measurement: association by data aggregation

Genes (803):
ARFGEF2, SNX4, GNAI2, GM2A, IQGAP3, COPE, AKAP8, ADAM10, BLOC1S4, PCLO, CLASP2, AHCTF1, RAB2A, RPS3, PIK3C2B, ATP6V1E1, ALB, OSBPL10, NUP50, STAT3, CHMP1B, RABL2A, ATR, USO1, NEU1,
LSG1, DHCR7, EGFR, NUP93, RABL6, TJP2, MSH6, REPS1, GNAI3, CDK1, LGMN, LRPPRC, CLTA, ELMO3, LMNA, ATP6V1C2, SHB, AP3M1, SEC61B, HSPA5, DHX33, EXOC6, ILK, EEF1A1, RB1,
LMO7, XPO4, RABGAP1L, RAB35, KAT2A, DYNLL1, EFTUD2, ARHGAP17, CALR, GSK3B, HSPA9, BLOC1S2, VAPB, RAC1, ERBIN, EIF2B5, USP8, WASHC5, L3MBTL3, DIAPH1, FERMT1, NOLC1, XPOT, PDZD8, VPS45,
PLEKHA2, ARL8B, RAP1GDS1, VPS37B, RPS6KA5, ANXA3, GNA11, HNRNPU, MATR3, GOLPH3L, ARF1, ARL1, XRCC6, VPS33A, PPT1, URGCP, PDE6D, GRTP1, ZC3H11A, TP53BP2, TAGLN2, PLIN3, CADPS2, COPB2, IST1,
SAR1A, PMF1, BNIP1, HIP1, BLOC1S5, ACSF2, CDC23, ACTN4, PHB2, NAPA, MAPK13, FLNB, TMED1, OSBP, HTT, STX3, PACSIN2, DTNBP1, ANKRD11, TNXB, MOSPD2, RACGAP1, WASHC4, STAM, CAB39,
ADRM1, TMEM33, TBC1D4, SEC22B, NAGLU, SHOC2, NOC2L, SKP1, VPS16, RABEP1, ARL8A, VPS52, AIDA, RAB33B, KLC1, LGR5, NCAPG, E2F3, EPB41L2, PARP1, MAP1S, KHDRBS1, DOCK6, ERLIN2, SELENBP1,
PTPN9, SACM1L, SEC31A, SMAD4, EPHB2, ARL5A, KIF5B, DDX41, VPS33B, SEPTIN2, MAPK8, DYNC1LI2, SMC4, RRAS, FRMPD3, STAT5B, CEBPZ, CDC5L, SEPTIN8, ANXA1, PDCD6, RAB23, INTS3, KIFC1, UBA52,
SNX17, TRAPPC3, DNM2, PITPNM1, LAMP1, GDI2, ATM, RAB6A, CHMP5, PRKAB1, AGK, RAB18, STX4, RAB3GAP2, GTPBP1, SYK, NOTCH3, MAPRE1, NUP98, PITPNA, HGS, VPS35, STK39, ITGB1, STK38,
YIF1A, EXOC5, EXOC4, VPS11, SMC1A, TAP1, VASP, PLEKHH1, DYNC1I2, EIF2B1, COMMD3, SLC25A33, ATP1A1, UCHL3, SNX3, EPS8, ROCK1, VPS25, SCYL1, EIF2B2, SEC61A1, RACK1, VPS39, SHD, COPB1,
STXBP2, SEC23A, SNX9, SCAMP3, SLC25A4, TJP1, NSF, GPD2, RANBP17, CSNK1D, NUCLEOLIN, PLEKHG3, STXBP3, RAB20, RPA1, UHRF1, ARL15, WASL, YKT6, NAAA, SH3GLB2, EPS8L3, ATG7, VAPA, RUFY1,
WDFY1, PDS5A, DIDO1, SLC25A6, XPO7, BET1, SCP2, NF1, KNTC1, ANAPC7, BCAP31, PTP4A1, PLEKHA1, RAB9A, STARD10, CCDC50, ANXA6, TM9SF1, RPA2, ARHGAP1, KIF20B, ALPI, SNAP23, NRAS, ULK3,
STX7, ARCN1, VRK1, NKIRAS2, KLC4, SNX7, FLII, ZNF300, EPS8L2, PTK2, CHMP1A, NDUFS1, HAUS1, EXOC8, SNX14, PRKCD, IQGAP1, OSBPL3, IQGAP2, SIGMAR1, NAT10, CTSA, TMED10, ABI1, PMM1,
CCDC9, ATP6V1D, ARHGAP18, SCAMP1, TECR, AP2A2, HIP1R, ARF6, ECSIT, KIF1A, ARHGEF10L, MVP, CHMP6, TBC1D1, LAMTOR3, NCSTN, AP2A1, ZWILCH, VAMP8, MAPKAPK3, ANXA9, VPS4A, LBR, FNBP1L, ARL6IP1,
RAB3GAP1, CDC42SE2, CISD2, DOCK8, SLC25A3, LYN, ANXA2, STAT6, RASL11A, KIF4A, MYBBP1A, GOSR2, ENOX2, CASK, PLS1, SNX2, PLA2G4B, SNAPIN, OCRL, DNMBP, VTI1A, LRBA, KRT14, AP2M1, CLTC,
HELLS, ERGIC2, DYNC1H1, CTNNA1, SFT2D2, CACYBP, FGD4, RAB14, SNAP29, CHP1, LRP10, HSPA6, EXPH5, STX18, SH3BP1, ABR, PRKAA1, LIN7C, COG5, RAB10, COG4, SCAMP2, NIBAN2, ANXA11, JAK1,
SNX27, VPS28, RHOG, RAN, BAIAP2, HOOK1, SCAMP4, SNF8, PPP4R3A, GAA, MYO7B, TFRC, NEK9, RAB5A, PITPNB, ARHGAP35, SEPTIN7, ZNF148, TRIM24, RALB, ITPK1, STX5, STEAP3, CENPV, RALA,
SCFD2, RTN3, UNC93B1, DCTN2, ZWINT, RAB5B, TAOK3, CLASP1, GBA1, DDB1, GAPVD1, SNX12, EHD1, STAMBPL1, TSG101, MOB1B, SYNJ2BP, STAT1, ILKAP, CPT1A, RSU1, RAPGEF4, TBC1D15, COPZ1, CDC42BPG,
EIF2B3, VAC14, DUSP3, PPP2R1B, SNX8, SDF4, DHX9, KIF11, SFT2D3, EIF2D, ASPSCR1, NUDC, RBSN, PPP2R2A, WASHC2A, EPHA2, ATP2A2, MYO1C, PDCD6IP, GADD45GIP1, CTNNB1, SPTBN1, SH3GL2, AP1M2, SMURF2,
NEDD1, CANX, ARAP3, NSMCE3, ARFGEF1, SNX6, FIG4, OSBPL11, GNAQ, VPS26A, GPRC5A, EPB41L5, APPL2, ARF4, RANBP1, PPP1CA, PHLDA2, VPS18, EXOC3, TUBGCP2, ATG5, SP1, ERGIC1, PPP1R9B, CDK11A,
LAMP2, MYH9, RHOT2, RIN1, WDFY3, ACOT11, ARAF, PPM1A, TRIM28, GOLT1B, ATP6V1A, PPM1B, PPP5C, TLN1, BAZ1A, ASAH1, MAPK7, ARHGEF1, GRIPAP1, RIF1, RAB25, TGFBRAP1, CLN5, GOSR1, TBC1D17,
GNAI1, PTK2B, SH3GLB1, VPS51, GIGYF2, PPP2CA, DOCK1, MCM2, RINT1, MYOF, MSH2, SUN2, SLC30A9, EXOC2, MAPK14, CSNK1A1, DCTN3, SPC25, VTA1, HSPA1B, SWAP70, AGPAT5, RAP1A, ATP6V1B2, OSBPL8,
INTS5, SNPH, SNX13, RBX1, USH1C, CUX1, CDC42BPB, PPP1R7, EIF2B4, SLC25A5, HLTF, GOLPH3, CTNND1, TEC, USE1, SLC25A10, ARL2, RAB1A, FGD3, ZFYVE1, TXLNA, DYNLRB1, ATP6V1C1, RAB5C, XRCC5,
ATG3, NEK6, NUP205, SCD, AKT1S1, INTS6, GPAM, ACADS, BCAP29, MAPKAPK2, PDCD4, ARAP1, ACAP2, PSEN1, EHD4, SEC61G, PRAF2, SGK3, HAX1, TPX2, SMC2, CHMP2A, HOOK2, ATP6V0C, ATAD3A,
TGFBR1, TXLNG, AP3S1, TELO2, VIPAS39, PHB1, HADHA, AP3B1, WLS, PKN2, RAB1B, PRKAR2A, PTPN6, RSF1, MARK2, WASF2, AHNAK, SMC3, RAB19, IMMT, TRIM23, AFG3L2, KRT1, POLG, GALC,
BAZ1B, RHOF, SEPTIN11, NPLOC4, PCTP, SLC16A3, SEPTIN10, PTPN1, NAPG, CKAP5, NUMA1, KLC2, SEL1L, PLEKHF2, ERGIC3, GOPC, DDX21, RHOT1, CPNE1, TCF7L2, DGKQ, TNK1, RMND1, SPECC1L, STX17,
AP2B1, ERLIN1, RAB17, SMAD2, OXSR1, PPP1CB, CLCN7, VPS4B, ARHGEF2, VAMP3, TTI1, MON2, COG3, RAB21, VPS29, WRN, TLN2, NRBP1, SNX1, ANKFY1, ERBB3, KRT9, TSC1, ANXA5, VPS36,
MAP2K2, HLA-B, MAPK3, HLA-C, ARHGEF26, PIN1, IMPA1, MAPK1, CDK5, ATP6V1H, STT3A, GOLGA7, SNTB2, KDM1A, MYO6, PRKDC, SYNE2, RAB8A, RANGAP1, IRF9, BCCIP, PLEC, HAUS3, PRKAG1, TRRAP,
STARD5, ADGRF5, DST, TRAPPC4, STAT5A, PIK3R1, MAP2K4, PIK3R4, TAP2, CDK4, HCFC1, RFC1, SEPTIN9, RAB7A, STX16, RPA3, DOCK5, GNAS, CALM1, GNB1, CHD4, TCERG1, KIF2A, TOM1, CHD3,
CFL1, CIB1, USP9X, GRB2, AP3D1, CDC42, SEPTIN14, CCND1, PCYOX1, SMARCA1, PICK1, SNX15, PHLDA3, STAG1, EXOC1, CHEK1, RABL3, SH2D3A, GTPBP2, LEMD3, AP1S1, MAD2L1, SCARB2, TBC1D9B, TNFAIP8,
CSNK2A2, RAB43, PSAP, PLEK2, ANXA7, RABAC1, SLC27A4, TRAPPC5, MVB12A, SFMBT1, MAPK8IP3, UBL4A, RHOA, DGKK, GLYR1, STOML2, ATP6V0D1, UBC, IPCEF1, ZFPL1, ANXA4, SMPD4, CNN2, GBF1, ARFRP1,
WASH2P, BIN1, DYNC1LI1, RIMS1, DNM1L, RPS6KA3, RIC8A, ZW10, PGAP1, RPS27L, MTOR, LRCH4, TAOK1, BLOC1S1, COPG1, BLOC1S6, NF2, GOLIM4, ARHGAP8, DOP1B, PLA2G4A, CPLX1, TBC1D10B, CDIPT, SCFD1,
PGAM5, RRAS2, RAB11B, STX12, TTC19, LANCL1, ATP6V1G1, RHEB, RAP2B, VAV2, AP1G1, MAP2K3, SLC2A1, RPS6KA4, MYO1B, EXOC7, CNPY3, STARD7, CPNE3, VAMP7, PLEKHA5, FLOT1, RPS6KA1, PDS5B, ZBED4,
PLEKHA7, CLPB, SNX5
